histamine receptor activity
Xenopus laevis, Gene Ontology annotations

Combining with histamine to initiate a change in cell activity. Histamine is a physiologically active amine, found in plant and animal tissue and released from mast cells as part of an allergic reaction in humans.

Identifier: GO:0004969
Parent terms: is a G protein-coupled amine receptor activity
Aspect: molecular function
Evidence codes: IEA electronic annotation

Genes annotated directly: enables, IEA (7):
- hrh1.L (histamine receptor H1 L homeolog)
- hrh1.S (histamine receptor H1 S homeolog)
- hrh3.L (histamine receptor H3 L homeolog)
- hrh3.S (histamine receptor H3 S homeolog)
- hrh4.f3.L (histamine receptor H4 gene f3 L homeolog)
- hrh4.f6.L (histamine receptor H4 gene f6 L homeolog)
- hrh4.f7.L (histamine receptor H4 gene f7 L homeolog)
